GO term: regulation of signaling receptor activity
Species: Sus scrofa
Database: Gene Ontology annotations
Description: Any process that modulates the frequency, rate or extent of a signaling receptor activity. Receptor activity is when a molecule combines with an extracellular or intracellular messenger to initiate a change in cell activity.
Identifier: GO:0010469
Synonyms: regulation of signalling receptor activity
Parent terms: is a regulation of signal transduction; is a regulation of molecular function
Child terms with annotated genes: regulation of neurotransmitter receptor activity (1); negative regulation of signaling receptor activity (1)
Aspect: biological process
Evidence codes: ISS sequence or structural similarity

Genes annotated directly (1):
- CGA (glycoprotein hormones, alpha polypeptide): involved in, ISS

Further genes annotated to more specific terms (2):
- ERRFI1 (ERBB receptor feedback inhibitor 1)
- OPRM1 (opioid receptor mu 1)
